Curated Gene Ontology annotations of one organism
Evidence codes: ISS sequence or structural similarity

mitochondrial inner membrane (cellular component, GO:0005743)
- MT-ND3 (NADH-ubiquinone oxidoreductase chain 3): located in, ISS

mitochondrial electron transport, NADH to ubiquinone (biological process, GO:0006120)
- MT-ND3: involved in, ISS

NADH dehydrogenase (ubiquinone) activity (molecular function, GO:0008137)
- MT-ND3: enables, ISS

Organism: Habromys lophurus
